Organism: Macaca mulatta
Source: Gene Ontology annotations
Aspect: biological process
Evidence codes: IBA biological aspect of ancestor; IEA electronic annotation

Genes annotated directly (3):
- ALKBH8: involved in, IBA; IEA
- TARBP1: involved in, IBA; IEA
- THUMPD3 (THUMP domain containing 3): involved in, IBA; IEA

Genes annotated directly: involved in, IBA (7):
- TYW3 (tRNA-yW synthesizing protein 3 homolog)
- METTL1
- GTPBP3 (GTP binding protein 3, mitochondrial)
- TRMT9B
- TYW2
- LCMT2 (leucine carboxyl methyltransferase 2)
- THUMPD2 (THUMP domain containing 2)

Genes annotated directly: involved in, IEA (12):
FTSJ1, METTL2A, METTL6, NSUN2, NSUN6, THADA, TLK2, TRMO, TRMT10A, TRMT112, TRMT5, TRMT6

Genes annotated directly: involved in, IEA; IBA (4):
TRMT13, TRMT44, TRMT61A, TRMT61B

Further genes annotated to more specific terms (10):
TRMT10C TRMT1 WDR6 TRMT1L DALRD3 HSD17B10 NSUN3 WDR4 SARS1 TRMT10B

GO term: tRNA methylation
The posttranscriptional addition of methyl groups to specific residues in a tRNA molecule.
Identifier: GO:0030488
Parent terms: is a RNA methylation; is a tRNA modification
Child terms with annotated genes: tRNA nucleoside ribose methylation (3); tRNA N1-guanine methylation (3); tRNA N2-guanine methylation (2); tRNA C5-cytosine methylation (3); mitochondrial tRNA methylation (3); tRNA (guanine-N7)-methylation (2); tRNA C3-cytosine methylation (3)
